GO term: zinc:proton antiporter activity
Species: Canis lupus familiaris
Database: Gene Ontology annotations
Description: Enables the transfer of zinc from one side of a membrane to the other according to the reaction: H+(out) + Zn2+(in) = H+(in) + Zn2+(out).
Identifier: GO:0140826
Parent terms: is a zinc ion transmembrane transporter activity; is a metal cation:proton antiporter activity
Aspect: molecular function
Evidence codes: IEA electronic annotation; ISS sequence or structural similarity

Genes annotated directly (3):
- SLC11A1 (solute carrier family 11 member 1): enables, ISS
- SLC30A1 (solute carrier family 30 member 1): enables, IEA
- SLC30A8 (solute carrier family 30 member 8): enables, IEA
